Compound: PD229825
Species: Homo sapiens
Database: Probes & Drugs

Targets (4):
- NPY1R (neuropeptide Y receptor Y1): cellular pActivity 5.71
- NPSR1 (neuropeptide S receptor 1): biochemical pActivity 5.1
- MAPK1 (mitogen-activated protein kinase 1): biochemical pActivity 4.75
- MAPT (microtubule associated protein tau): biochemical pActivity 4.55
